FLO8 (pseudo)
Saccharomyces cerevisiae, TFLink, small-scale evidence

Targets (8):
- AQY2 (Aqy2p): chromatin immunoprecipitation array,tag visualisation by enzyme assay [Yeastract]; PMID 16449570, 24170807, 19889095
- CUP9 (Cup9p): chromatin immunoprecipitation array,fluorescence technology [Yeastract]; PMID 16449570, 25009286, 24170807
- ERG11 (sterol 14-demethylase): chromatin immunoprecipitation array,tag visualisation by enzyme assay [Yeastract]; PMID 16449570, 24170807, 26448198
- FLO1 (flocculin FLO1): array technology,array technology/partial DNA sequence identification by hybridization,chromatin immunoprecipitation array,northern blot,reverse transcription pcr,tag visualisation by enzyme assay [Yeastract]; PMID 25873380, 19087208, 23268448, 10591965, 16568252, 24170807 and 3 more
- FLO10 (Flo10p): northern blot [Yeastract]; PMID 24170807, 15016375
- FLO11 (Flo11p): array technology,array technology/partial DNA sequence identification by hybridization,chromatin immunoprecipitation array,fluorescence microscopy,northern blot,proximity labelling technology,quantitative reverse transcription pcr,reverse transcription pcr,tag visualisation by enzyme assay [Yeastract]; PMID 25873380, 19087208, 15466424, 10515942, 25009170, 19805129 and 12 more
- MSB2 (Msb2p): quantitative reverse transcription pcr [Yeastract]; PMID 24170807, 20333241
- SKS1 (putative serine/threonine protein kinase SKS1): chromatin immunoprecipitation array,reverse transcription pcr [Yeastract]; PMID 16449570, 24603354, 24170807
